pre-miRNA binding
Xenopus tropicalis, Gene Ontology annotations

Binding to a precursor microRNA (pre-miRNA) transcript, a stem-loop-containing precursor of microRNA.

Identifier: GO:0070883
Synonyms: pre-microRNA binding; precursor microRNA binding
Parent terms: is a RNA binding
Aspect: molecular function
Evidence codes: IEA electronic annotation

Genes annotated directly (1):
- tarbp2 (TARBP2 subunit of RISC loading complex): enables, IEA
